Structure: liver (part 4 of 12)
Species: Mus musculus
Database: Alliance of Genome Resources curated wild-type expression
Identifier: EMAPA:16846
Parent terms: is a organ; part of liver and biliary system
Child terms with annotated genes: hepatic duct intrahepatic part (1); liver parenchyma (84); liver lobe (445); liver vasculature (43); biliary ductule (1)
Aspect: anatomical structure

Genes expressed here, continued:
- Dppa2: (TS21, RT-PCR) PMID:16990585
- Dppa3 (developmental pluripotency-associated 3): (TS28, northern) PMID:11900980
- Dppa4: (TS21, RT-PCR) PMID:16990585
- Dppa5a: (TS28, northern) PMID:12787504
- Dpy19l4: (TS28, northern) PMID:11297529
- Dpy30: (TS23, RNA in situ) PMID:21267068
- Drg1 (developmentally regulated GTP binding protein 1): (TS28, western) PMID:1280421; (TS22, RNA in situ) PMID:14681479; 3 more
- Drosha: (TS28, RT-PCR) PMID:12191433; (TS28, RT-PCR) PMID:18381897; 1 more
- Dsc2: (TS28, RT-PCR)
- Dscam (DS cell adhesion molecule): (TS22, RNA in situ) PMID:11237714
- Dscaml1: (TS28, northern) PMID:12051741
- Dsg1c: (TS28, RT-PCR) PMID:12787123
- Dsg2: (TS28, RT-PCR) PMID:12787123
- Dstn: (TS28, knock-in reporter) PMID:24194600; (TS28, northern) PMID:11809832; 1 more
- Dstyk: (TS26, immunohistochemistry) PMID:23862974; (TS28, northern) PMID:17123648
- Dtd1: (TS22, RNA in situ) PMID:14681479
- Dtna (dystrobrevin alpha): (TS21, immunohistochemistry) PMID:15261837
- Dtx2: (TS23, RNA in situ) PMID:21267068
- Dtymk: (TS22, RNA in situ) PMID:14681479
- Duoxa2: (TS28, RT-PCR) PMID:20233719
- Dusp1: (TS22, RNA in situ) PMID:14681479
- Dusp10: (TS22, RNA in situ) PMID:14681479; (TS23, RNA in situ) PMID:21267068
- Dusp16: (TS28, RT-PCR) PMID:27914912; (TS22, RNA in situ) PMID:14681479
- Dusp22: (TS28, northern) PMID:12138158
- Dusp7 (dual specificity phosphatase 7): (TS22, RNA in situ) PMID:14681479
- Dusp9: (TS18, RNA in situ) PMID:11988087; (TS19, knock-in reporter) PMID:16135819; 5 more
- Dux: (TS28, RT-PCR) PMID:17668377
- Dvl1: (TS20, RNA in situ) PMID:16487141; (TS23, RNA in situ) PMID:21267068; 1 more
- Dvl2: (TS20, RT-PCR) PMID:12433684; (TS22, RNA in situ) PMID:16487141; 3 more
- Dvl3: (TS18, RT-PCR) PMID:12433684; (TS20, RT-PCR) PMID:12433684; 2 more
- DXHXS423: (TS28, northern) PMID:7757076
- Dync1h1: (TS28, RT-PCR) PMID:16309881; (TS27, RT-PCR) PMID:16309881
- Dync1i1: (TS25, western) PMID:22114287; (TS28, western) PMID:22114287
- Dync1i2: (TS28, western) PMID:22114287; (TS25, western) PMID:22114287; 2 more
- Dynll1: (TS22, northern) PMID:22167198
- Dynlt1b: (TS28, northern) PMID:9185665; (TS24, RNA in situ) PMID:15226823
- Dyrk1a: (TS28, northern) PMID:11159515; (TS25, western) PMID:9878567; 3 more
- Dyrk2: (TS28, northern) PMID:11159515
- Dyrk3: (TS18, RNA in situ) PMID:11159515; (TS24, RNA in situ) PMID:11159515; 5 more
- Dytn: (TS28, RT-PCR) PMID:17233888
- E230032D23Rik: (TS27, RT-PCR) PMID:22595876
- E2f1: (TS19, RNA in situ) PMID:9376316; (TS26, RNA in situ) PMID:9376316; 7 more
- E2f2: (TS22, RT-PCR) PMID:19457859; (TS19, RNA in situ) PMID:9376316; 5 more
- E2f3: (TS22, RNA in situ) PMID:14681479; (TS26, RNA in situ) PMID:9376316; 4 more
- E2f4: (TS19, RNA in situ) PMID:9376316; (TS28, western) PMID:10853823; 6 more
- E2f5: (TS19, RNA in situ) PMID:9376316; (TS22, RT-PCR) PMID:19457859; 2 more
- E2f6: (TS28, western) PMID:34117224; (TS28, western) PMID:10853823; 6 more
- E330034G19Rik: (TS27, RT-PCR) PMID:17567914
- E4f1: (TS28, northern) PMID:9530632; (TS26, RT-PCR) PMID:39747033
- Eaf2: (TS28, northern) PMID:14517999
- Ebag9: (TS20, RT-PCR) PMID:20376577; (TS28, northern) PMID:11374862; 1 more
- Ece1: (TS28, northern) PMID:10811845
- Ece2: (TS28, northern) PMID:10811845
- Ech1: (TS22, RNA in situ) PMID:14681479
- Echdc2: (TS22, RNA in situ) PMID:14681479
- Echs1 (enoyl Coenzyme A hydratase, short chain, 1, mitochondrial): (TS22, RNA in situ) PMID:14681479
- Eci2 (enoyl-Coenzyme A delta isomerase 2): (TS22, RNA in situ) PMID:14681479; (TS28, knock-in reporter) PMID:24194600
- Ecm1: (TS24, northern) PMID:7608209
- Ecrg4: (TS28, RT-PCR) PMID:21349154
- Ecscr: (TS28, northern) PMID:19416853; (TS28, RT-PCR) PMID:19416853
- Ect2: (TS28, RT-PCR) PMID:30733279
- Eda2r: (TS28, RT-PCR) PMID:14749376
- Edem1: (TS28, RT-PCR) PMID:16469704
- Edf1: (TS28, northern) PMID:11587857; (TS28, western) PMID:11587857
- Edn1 (endothelin 1): (TS27, RT-PCR) PMID:12193078; (TS22, RT-PCR) PMID:12193078; 4 more
- Edn2: (TS25, RT-PCR) PMID:12193078; (TS22, RT-PCR) PMID:12193078; 2 more
- Ednra: (TS28, RT-PCR) PMID:10194519
- Ednrb: (TS28, RT-PCR) PMID:10194519; (TS19, knock-in reporter) PMID:12812796
- Eed: (TS22, RNA in situ) PMID:19535498; (TS23, RNA in situ) PMID:21267068
- Eef1a1: (TS28, RT-PCR)
- Eef1b2: (TS27, RT-PCR) PMID:24589776; (TS28, RT-PCR) PMID:24589776
- Eef2: (TS19, western) PMID:19865483; (TS23, western) PMID:19865483; 2 more
- Eef2k: (TS23, RNA in situ) PMID:12213630
- Efcab14: (TS24, RNA in situ) PMID:15226823
- Efemp1: (TS28, knock-in reporter) PMID:24194600
- Efemp2: (TS28, knock-in reporter); (TS28, RT-PCR); 1 more
- Efhb: (TS28, RT-PCR) PMID:15112104
- Efhc1 (EF-hand domain (C-terminal) containing 1): (TS28, western) PMID:18164683
- Efl1 (elongation factor like GTPase 1): (TS25, western) PMID:34115847
- Efna1: (TS22, RNA in situ) PMID:14681479
- Efna5: (TS22, RNA in situ) PMID:14681479
- Efnb1 (ephrin B1): (TS28, northern) PMID:7649373; (TS22, RNA in situ) PMID:14681479
- Egf: (TS28, RT-PCR)
- Egfl7: (TS21, RNA in situ) PMID:14592969; (TS28, RT-PCR) PMID:15162510; 1 more
- Egfl8: (TS28, RT-PCR) PMID:15162510
- Egln3: (TS28, RT-PCR) PMID:31202927
- Egr1: (TS23, RNA in situ) PMID:21267068; (TS28, northern)
- Ehbp1l1: (TS25, RT-PCR) PMID:37042948; (TS23, western) PMID:37042948; 1 more
- Ehd3: (TS23, RNA in situ) PMID:21267068
- Ehhadh: (TS25, RT-PCR) PMID:22154759; (TS28, RNA in situ) PMID:11461119; 14 more
- Ehmt2: (TS22, RNA in situ) PMID:14681479
- Ei24: (TS28, northern) PMID:10965130; (TS28, RT-PCR)
- Eid1: (TS28, northern) PMID:14585496
- Eid2: (TS28, northern) PMID:14585496
- Eif1a: (TS28, northern) PMID:9753744; (TS28, RT-PCR) PMID:21479251
- Eif2ak1: (TS22, RNA in situ) PMID:14681479; (TS26, RT-PCR) PMID:11726526
- Eif2ak2: (TS28, RT-PCR) PMID:12161430
- Eif2ak3: (TS28, western) PMID:30635284
- Eif2ak4: (TS26, RT-PCR) PMID:32324833
- Eif2b1 (eukaryotic translation initiation factor 2B, subunit alpha): (TS23, RNA in situ) PMID:21267068
- Eif2s1: (TS28, western) PMID:30635284
- Eif2s2: (TS28, northern) PMID:12051830
- Eif2s3x: (TS27, RT-PCR) PMID:12023983; (TS28, northern) PMID:12023983
- Eif2s3y: (TS28, northern) PMID:12023983; (TS27, RT-PCR) PMID:12023983; 1 more
- Eif3e: (TS28, RT-PCR) PMID:30087825; (TS28, western) PMID:9260927; 2 more
- Eif3m: (TS28, northern) PMID:10568747
- Eif4a1: (TS28, western) PMID:26095252
- Eif4e (eukaryotic translation initiation factor 4E): (TS28, western) PMID:26095252; (TS21, western) PMID:18694996; 2 more
- Eif4ebp1: (TS28, western) PMID:26095252
- Eif4ebp2: (TS28, western) PMID:26095252
- Eif4g1: (TS28, western) PMID:26095252
- Eif4g2: (TS28, northern) PMID:9027506
- Eif4h: (TS28, RT-PCR) PMID:11003705; (TS28, western) PMID:11003705; 1 more
- Eif5a: (TS21, immunohistochemistry) PMID:20458750
- Eif6: (TS25, western) PMID:34115847
- Eipr1: (TS24, RNA in situ) PMID:15226823
- Elavl1: (TS28, northern) PMID:9763509; (TS28, western) PMID:11103939; 3 more
- Elavl2: (TS28, northern) PMID:9763509; (TS27, RT-PCR) PMID:17567914; 1 more
- Elavl4: (TS28, RT-PCR) PMID:20584986; (TS28, western) PMID:20584986
- Elf1 (E74 like ETS transcription factor 1): (TS23, RNA in situ) PMID:21267068; (TS22, RNA in situ) PMID:14681479
- Elf2: (TS22, RNA in situ) PMID:14681479
- Elf4: (TS22, RNA in situ) PMID:14681479
- Elk1: (TS22, RNA in situ) PMID:14681479
- Elk3: (TS22, RNA in situ) PMID:14681479
- Ell: (TS28, northern) PMID:9037066; (TS27, RNA in situ) PMID:9037066
- Elmo1: (TS28, RT-PCR) PMID:31521773
- Elmo2: (TS28, RT-PCR) PMID:31521773
- Elmo3: (TS28, RT-PCR) PMID:15537664; (TS28, RT-PCR) PMID:31521773; 1 more
- Elmod1 (ELMO/CED-12 domain containing 1): (TS28, northern) PMID:22558334
- Eln (elastin): (TS28, RNase protection) PMID:15900406; (TS26, immunohistochemistry) PMID:19185580
- Eloc: (TS23, RNA in situ) PMID:21267068
- Elof1: (TS28, knock-in reporter) PMID:24194600
- Elovl1: (TS28, RT-PCR) PMID:21574244
- Elovl2: (TS22, RNA in situ) PMID:14681479
- Elovl3: (TS25, RT-PCR) PMID:37847682; (TS27, RT-PCR) PMID:37847682; 1 more
- Elovl5 (ELOVL fatty acid elongase 5): (TS22, RNA in situ) PMID:14681479
- Elovl6: (TS28, RT-PCR) PMID:14662765; (TS22, RNA in situ) PMID:14681479
- Elp1: (TS28, northern) PMID:11747609
- Elp2: (TS24, RNA in situ) PMID:15226823
- Emc6: (TS28, knock-in reporter) PMID:24194600
- Emc7: (TS24, RNA in situ) PMID:15226823
- Emc9: (TS28, RT-PCR) PMID:11345588
- Emg1: (TS28, knock-in reporter) PMID:24194600; (TS28, northern) PMID:20858271
- Emilin1: (TS28, northern) PMID:12475644; (TS28, RT-PCR) PMID:14996434; 4 more
- Emilin2: (TS27, RT-PCR) PMID:14996434; (TS17, RNA in situ) PMID:14996434; 1 more
- Eml1: (TS24, RNA in situ) PMID:15226823
- Eml4: (TS23, RNA in situ) PMID:17196341
- Emp3: (TS28, northern) PMID:9204931; (TS23, northern) PMID:9204931
- En2: (TS28, RT-PCR)
- Enah: (TS28, RT-PCR) PMID:1420303
- Enc1: (TS22, RNA in situ) PMID:14681479
- Endod1 (endonuclease domain containing 1): (TS24, RNA in situ) PMID:15226823
- Endog: (TS28, immunohistochemistry) PMID:17762883
- Eng: (TS19, immunohistochemistry) PMID:22271899
- Enkd1: (TS28, RT-PCR) PMID:15537664
- Eno1: (TS22, RNA in situ) PMID:17626619; (TS22, RNA in situ) PMID:14681479; 1 more
- Eno2: (TS22, RNA in situ) PMID:17626619; (TS22, RNA in situ) PMID:14681479; 2 more
- Eno3: (TS25, RT-PCR) PMID:27215380; (TS28, RT-PCR); 2 more
- Enoph1: (TS22, RNA in situ) PMID:14681479
- Entpd5: (TS28, northern) PMID:10506756; (TS28, western) PMID:10506756
- Ep300: (TS22, immunohistochemistry) PMID:10610021; (TS28, northern) PMID:11867645; 1 more
- Epas1: (TS28, knock-in reporter) PMID:24194600; (TS28, RT-PCR) PMID:12606578; 3 more
- Epb41: (TS22, western) PMID:24159174; (TS28, knock-in reporter) PMID:24194600
- Epb41l2: (TS24, RNA in situ) PMID:15226823
- Epb42: (TS28, RNA in situ) PMID:9427728; (TS24, RNA in situ) PMID:9427728; 3 more
- Epc1: (TS28, northern) PMID:9735366; (TS28, western) PMID:17192267
- Epcam: (TS22, RT-PCR) PMID:19527784; (TS27, RT-PCR) PMID:19527784; 7 more
- Epha1: (TS28, northern) PMID:8552593
- Epha2: (TS28, northern) PMID:8183555; (TS28, northern) PMID:11287184; 1 more
- Epha4: (TS28, northern) PMID:1281307
- Epha7: (TS22, RNA in situ) PMID:14681479
- Ephb3: (TS28, northern) PMID:7478528
- Ephb4: (TS24, RNA in situ) PMID:7478528; (TS28, RT-PCR); 1 more
- Ephx2: (TS23, RNA in situ) PMID:21267068; (TS22, RNA in situ) PMID:14681479
- Epo: (TS23, RT-PCR) PMID:9108390; (TS20, immunohistochemistry) PMID:21664343; 28 more
- Epor: (TS26, northern) PMID:9611252; (TS24, immunohistochemistry) PMID:24806289; 23 more
- Eppk1: (TS21, immunohistochemistry) PMID:21216305; (TS20, immunohistochemistry) PMID:21216305; 5 more
- Eprs1: (TS22, RNA in situ) PMID:14681479
- Eps15: (TS22, RNA in situ) PMID:7566980; (TS20, immunohistochemistry) PMID:10906484; 3 more
- Eps15l1: (TS22, immunohistochemistry) PMID:10906484; (TS20, immunohistochemistry) PMID:10906484
- Eps8: (TS20, RNA in situ) PMID:7566980; (TS22, RNA in situ) PMID:7566980; 1 more
- Eps8l2: (TS24, RNA in situ) PMID:14565974; (TS23, RNA in situ) PMID:21267068; 2 more
- Eps8l3: (TS22, RNA in situ) PMID:14681479
- Erap1: (TS28, knock-in reporter); (TS28, RT-PCR)
- Eras: (TS28, RT-PCR) PMID:28117393; (TS28, northern) PMID:12787504
- Erbb2 (erb-b2 receptor tyrosine kinase 2): (TS28, RT-PCR)
- Erbb3: (TS28, RT-PCR)
- Ercc1: (TS28, western) PMID:20407824; (TS28, northern) PMID:20407824
- Ercc2: (TS24, RNA in situ) PMID:15226823
- Ercc3 (excision repair cross-complementing rodent repair deficiency, complementation group 3): (TS28, northern) PMID:7805288; (TS27, northern) PMID:7805288; 1 more
- Ercc6l: (TS23, northern) PMID:15917148
- Erf: (TS28, knock-in reporter) PMID:24194600
- Erg (ETS transcription factor): (TS28, RT-PCR) PMID:12466854; (TS28, immunohistochemistry) PMID:21060730; 2 more
- Erh: (TS22, RNA in situ) PMID:14681479
- Ermap (erythroblast membrane-associated protein): (TS21, RNA in situ) PMID:10721728; (TS20, RNA in situ) PMID:10721728; 1 more
- Ermp1: (TS28, knock-in reporter) PMID:24194600
- Ern1: (TS28, RT-PCR) PMID:11146108; (TS28, western) PMID:30635284
- Ero1a: (TS28, RT-PCR) PMID:31202927
- Erv4: (TS28, RT-PCR) PMID:21479251
- Esam: (TS21, RNA in situ) PMID:11279107
- Esco2: (TS22, RNA in situ) PMID:14681479
- Esd: (TS22, RNA in situ) PMID:14681479
- Esr1: (TS28, RT-PCR); (TS28, RT-PCR) PMID:29968852; 1 more
- Esrp2: (TS28, RT-PCR) PMID:15537664
- Esrra: (TS28, knock-in reporter); (TS28, knock-in reporter) PMID:24194600; 3 more
- Esrrb: (TS28, northern) PMID:8652414; (TS26, RT-PCR) PMID:27100146; 1 more
- Esrrg: (TS20, immunohistochemistry) PMID:21138943; (TS28, RT-PCR); 3 more
- Ess2: (TS28, RT-PCR) PMID:14614146; (TS28, northern) PMID:9499415
- Esyt1: (TS28, RT-PCR) PMID:25486202
- Esyt2: (TS28, RT-PCR) PMID:27399837; (TS28, RT-PCR) PMID:25486202
- Etfa: (TS22, RNA in situ) PMID:14681479
- Etfbkmt (electron transfer flavoprotein beta subunit lysine methyltransferase): (TS28, knock-in reporter) PMID:24194600
- Etfdh: (TS22, RNA in situ) PMID:14681479; (TS23, RNA in situ) PMID:21267068
- Etl4: (TS19, knock-in reporter) PMID:16204209; (TS28, northern) PMID:16204209
- Etnk2: (TS21, RT-PCR) PMID:18755794
- Ets1: (TS22, RNA in situ) PMID:14681479; (TS23, northern) PMID:7689222; 2 more
- Ets2: (TS24, RNase protection) PMID:8596630; (TS28, northern) PMID:7689222; 2 more
- Etv1: (TS28, northern) PMID:9285689
- Etv6: (TS20, RNA in situ) PMID:9250681; (TS22, RNA in situ) PMID:14681479; 1 more
- Eva1c (eva-1 homolog C): (TS22, RNA in situ) PMID:12466854; (TS28, RT-PCR) PMID:12466854
- Evi2b: (TS28, knock-in reporter) PMID:24194600
- Evi5: (TS28, northern) PMID:9070650
- Evl: (TS28, western) PMID:10069337
- Ewsr1: (TS28, western) PMID:11422378; (TS25, RT-PCR) PMID:33006225; 4 more
- Exo1: (TS23, RNA in situ) PMID:21267068
- Exosc1: (TS28, RT-PCR); (TS28, RT-PCR) PMID:37940010
- Exosc10: (TS28, RT-PCR) PMID:37940010
- Exosc2: (TS28, RT-PCR) PMID:37940010
- Exosc3: (TS28, RT-PCR) PMID:37940010
- Exosc4: (TS28, RT-PCR) PMID:37940010
- Exosc5: (TS28, RT-PCR) PMID:37940010
- Exosc6: (TS28, RT-PCR) PMID:37940010
- Exosc7: (TS28, RT-PCR) PMID:37940010; (TS23, RNA in situ) PMID:21267068
- Exosc8: (TS28, knock-in reporter) PMID:24194600; (TS28, RT-PCR) PMID:37940010
- Exosc9: (TS28, RT-PCR) PMID:37940010
- Ext1: (TS28, northern) PMID:9703997
- Ext2: (TS28, northern) PMID:9232192
- Extl1: (TS28, northern) PMID:10878610
- Extl2: (TS21, RNA in situ) PMID:23395820; (TS28, RT-PCR) PMID:10965119; 2 more
- Extl3: (TS28, northern) PMID:14618397; (TS24, RNA in situ) PMID:14618397; 3 more
- Eya2: (TS23, northern) PMID:11700312
- Eya3: (TS28, northern) PMID:9049631
- Ezh1: (TS28, RNase protection) PMID:9214638; (TS21, RNase protection) PMID:9214638; 4 more
- Ezh2: (TS20, immunohistochemistry) PMID:21630475; (TS22, immunohistochemistry) PMID:21630475; 21 more
- Ezr: (TS24, RNA in situ) PMID:23229862; (TS22, RNA in situ) PMID:14681479
- F10: (TS28, RT-PCR) PMID:11154109; (TS28, RT-PCR) PMID:29321368; 7 more
- F11 (coagulation factor XI): (TS23, RT-PCR) PMID:23472758; (TS25, RT-PCR) PMID:23472758
- F11r: (TS28, RT-PCR) PMID:16914739
- F12: (TS28, RT-PCR) PMID:11154109; (TS23, RT-PCR) PMID:12874218
- F13b: (TS28, RT-PCR) PMID:11154109
- F2: (TS27, northern) PMID:9636195; (TS22, RT-PCR) PMID:29321368; 15 more
- F2r: (TS28, northern) PMID:15457341; (TS28, RT-PCR) PMID:11154109; 1 more
- F2rl1: (TS28, RT-PCR) PMID:20152175
- F2rl2: (TS28, RT-PCR) PMID:11154109
- F3: (TS28, RT-PCR) PMID:11154109; (TS28, immunohistochemistry) PMID:16409465; 2 more
- F5: (TS28, RT-PCR) PMID:11154109
- F7: (TS28, knock-in reporter) PMID:24194600; (TS24, RT-PCR) PMID:29321368; 8 more
- F730043M19Rik: (TS28, RT-PCR) PMID:29716997
- F8: (TS28, RT-PCR); (TS28, RT-PCR) PMID:11154109
- F9: (TS25, RT-PCR) PMID:23472758; (TS27, northern) PMID:7504460; 8 more
- Faap20: (TS28, knock-in reporter) PMID:25917546; (TS19, knock-in reporter) PMID:25917546
- Fabp1: (TS28, RT-PCR) PMID:32023452; (TS27, RT-PCR) PMID:32023452; 2 more
- Fabp2: (TS28, RT-PCR)
- Fabp5: (TS24, RNA in situ) PMID:15226823
- Fabp6: (TS28, RT-PCR)
- Fadd: (TS19, RNA in situ) PMID:9506948; (TS28, western) PMID:31519886; 1 more
- Fads1: (TS22, RNA in situ) PMID:14681479; (TS28, knock-in reporter) PMID:24194600
- Faf1: (TS28, western) PMID:18303090; (TS28, RT-PCR); 1 more
- Fah: (TS22, RNA in situ) PMID:14681479; (TS24, RT-PCR) PMID:18617288; 3 more
- Faim: (TS28, RT-PCR) PMID:11483211; (TS28, northern) PMID:11483211
- Faiml: (TS28, RT-PCR) PMID:34326397
- Fam114a2: (TS22, RNA in situ) PMID:14681479
- Fam120a: (TS24, RNA in situ) PMID:15226823
- Fam120b: (TS28, northern) PMID:17595322; (TS28, western) PMID:17595322
- Fam120c: (TS28, RT-PCR) PMID:14585507
- Fam124b: (TS28, immunohistochemistry) PMID:23285124; (TS20, immunohistochemistry) PMID:23285124; 2 more
- Fam181a: (TS28, RT-PCR) PMID:26407640
- Fam181b: (TS28, RT-PCR) PMID:26407640
- Fam20a: (TS28, knock-in reporter) PMID:24194600
- Fam20c: (TS28, knock-in reporter) PMID:24194600
- Fam220a: (TS28, western) PMID:23917203; (TS28, northern) PMID:23917203
- Fam246a: (TS28, RT-PCR) PMID:32668405
- Fam3c: (TS28, western) PMID:27256505
- Fam53b (family with sequence similarity 53, member B): (TS24, RNA in situ) PMID:15226823
- Fam89b: (TS24, northern) PMID:10512749
- Fanca: (TS28, western) PMID:11918676; (TS28, northern) PMID:11918676; 1 more
- Fancc: (TS24, RNA in situ) PMID:15226823
- Fance: (TS24, RNA in situ) PMID:15226823
- Fancg (Fanconi anemia, complementation group G): (TS28, northern) PMID:11918676
- Farp2: (TS28, northern) PMID:12799088
- Fars2: (TS22, RNA in situ) PMID:14681479
- Farsb: (TS22, RNA in situ) PMID:14681479; (TS23, RNA in situ) PMID:21267068
- Fas: (TS24, RT-PCR) PMID:37813816; (TS28, RT-PCR)
- Fasl: (TS24, RT-PCR) PMID:37813816
- Fasn: (TS28, RT-PCR) PMID:14662765; (TS22, RNA in situ) PMID:14681479; 1 more
- Fastkd5: (TS23, RNA in situ) PMID:21267068
- Fat3: (TS28, RT-PCR) PMID:31202927
- Fblim1: (TS21, RNA in situ) PMID:14757752; (TS28, northern) PMID:14757752
- Fbln1: (TS25, northern) PMID:16061471; (TS27, northern) PMID:8850569; 1 more
- Fbln2: (TS27, northern) PMID:8850569; (TS21, northern) PMID:8850569
- Fbp1: (TS27, RT-PCR) PMID:14668353; (TS28, RT-PCR) PMID:17937387; 1 more
- Fbp2: (TS25, RT-PCR) PMID:27215380
- Fbxl5: (TS28, RT-PCR) PMID:23135277
- Fbxl8: (TS28, RT-PCR) PMID:15537664
- Fbxo11: (TS22, immunohistochemistry) PMID:17035249; (TS24, immunohistochemistry) PMID:17035249; 6 more
- Fbxo15: (TS28, northern) PMID:12787504
- Fbxo25: (TS28, northern) PMID:16278047
- Fbxo30: (TS28, knock-in reporter) PMID:24194600
- Fbxo34: (TS23, RNA in situ) PMID:21267068
- Fbxo38 (F-box protein 38): (TS28, northern) PMID:14729953
- Fbxo48 (F-box protein 48): (TS23, RNA in situ) PMID:21267068
- Fbxo5: (TS28, RT-PCR) PMID:16456547
- Fbxo6 (F-box protein 6): (TS28, northern) PMID:12939278
- Fbxo7: (TS23, RNA in situ) PMID:21267068
- Fbxo9: (TS23, RNA in situ) PMID:21267068
- Fbxw7as1: (TS28, northern) PMID:16293765
- Fbxw8 (F-box and WD-40 domain protein 8): (TS28, western) PMID:17998335
- Fcgr1: (TS26, RT-PCR) PMID:29523656; (TS24, RT-PCR) PMID:29523656; 1 more
- Fcgr2b (Fc receptor, IgG, low affinity IIb): (TS24, RT-PCR) PMID:29523656; (TS22, RT-PCR) PMID:29523656; 1 more
- Fcgr3: (TS22, RT-PCR) PMID:29523656; (TS22, RT-PCR) PMID:7664793; 3 more
- Fcgr4: (TS24, RT-PCR) PMID:29523656; (TS26, RT-PCR) PMID:29523656; 1 more
- Fcgrt: (TS28, RT-PCR) PMID:10836253
- Fcna: (TS27, RT-PCR) PMID:15950722; (TS28, RNA in situ) PMID:15950722; 5 more
- Fcnb: (TS25, RNA in situ) PMID:15950722; (TS27, RT-PCR) PMID:15950722; 6 more
- Fdft1: (TS22, RNA in situ) PMID:14681479
- Fdps: (TS23, RNA in situ) PMID:21267068; (TS22, RNA in situ) PMID:14681479
- Fdx1: (TS28, RT-PCR) PMID:9052933
- Fdxacb1: (TS28, knock-in reporter) PMID:24194600
- Fech: (TS22, RNA in situ) PMID:14681479; (TS22, RT-PCR) PMID:20508144; 2 more
- Fem1a: (TS28, northern) PMID:9828124
- Fem1b: (TS28, northern) PMID:9828124
- Fen1: (TS28, RT-PCR) PMID:15967598
- Fendrr (Foxf1 adjacent non-coding developmental regulatory RNA): (TS20, RT-PCR) PMID:24939938; (TS28, RT-PCR) PMID:24939938; 1 more
- Ferd3l: (TS23, RT-PCR) PMID:11472856
- Fermt1: (TS28, RT-PCR) PMID:16876785; (TS28, northern) PMID:16876785; 1 more
- Fermt2: (TS28, northern) PMID:16876785; (TS28, RT-PCR) PMID:16876785
- Fermt3: (TS20, RNA in situ) PMID:16876785; (TS21, RNA in situ) PMID:16876785; 5 more
- Fetub: (TS28, RT-PCR) PMID:30189195; (TS25, RT-PCR) PMID:30189195
- Fev: (TS20, immunohistochemistry) PMID:28031476
- Ffar3: (TS28, RT-PCR) PMID:21518883
- Ffar4: (TS27, RT-PCR) PMID:31361546; (TS26, RT-PCR) PMID:31361546; 1 more
- Fga: (TS25, immunohistochemistry) PMID:9788960; (TS28, RT-PCR) PMID:11154109; 2 more
- Fgb: (TS21, immunohistochemistry) PMID:9788960; (TS27, immunohistochemistry) PMID:9788960; 3 more
- Fgd1: (TS28, RT-PCR); (TS28, northern) PMID:10721717
- Fgd5: (TS28, RT-PCR) PMID:22328776
- Fgf1 (fibroblast growth factor 1): (TS21, northern) PMID:2318343
- Fgf10: (TS22, RNA in situ) PMID:14681479
- Fgf13: (TS20, RNA in situ) PMID:10644718; (TS22, RNA in situ) PMID:14681479
- Fgf18 (fibroblast growth factor 18): (TS22, RNA in situ) PMID:14681479; (TS28, RT-PCR) PMID:16470835
- Fgf2: (TS21, northern) PMID:2318343; (TS21, northern) PMID:11573950; 3 more
- Fgf21: (TS28, northern) PMID:10858549; (TS26, RT-PCR) PMID:31361546; 4 more
- Fgf5 (fibroblast growth factor 5): (TS22, RNA in situ) PMID:14681479; (TS21, northern) PMID:2318343; 1 more
- Fgf7: (TS22, RNA in situ) PMID:7655084; (TS24, RNA in situ) PMID:7655084
- Fgf9: (TS20, RT-PCR) PMID:21138976; (TS17, RNA in situ) PMID:10474167; 2 more
- Fgfbp1: (TS22, immunohistochemistry) PMID:11819092; (TS20, immunohistochemistry) PMID:11819092; 1 more
- Fgfr1: (TS22, RNA in situ) PMID:14681479; (TS28, RT-PCR); 4 more
- Fgfr2: (TS28, RT-PCR) PMID:11274405; (TS28, northern) PMID:8382556; 7 more
- Fgfr3: (TS28, northern) PMID:8382556; (TS25, northern) PMID:8382556; 2 more
- Fgfr4: (TS28, RT-PCR) PMID:18186042; (TS28, RT-PCR) PMID:23747249; 6 more
- Fgfrl1: (TS25, RNA in situ) PMID:12813049
- Fgg: (TS25, immunohistochemistry) PMID:9788960; (TS21, immunohistochemistry) PMID:9788960; 1 more
- Fh1 (fumarate hydratase 1): (TS25, RT-PCR) PMID:27215380; (TS28, northern) PMID:9032278; 2 more
- Fhit: (TS28, western) PMID:16864578
- Fhl1: (TS22, RNA in situ) PMID:14681479
- Fhl2: (TS28, western) PMID:23341242
- Fhod1: (TS28, RT-PCR) PMID:26272686
- Fhod3: (TS28, RT-PCR) PMID:26272686
- Fibcd1: (TS23, RNA in situ) PMID:21267068
- Fibin: (TS28, RT-PCR) PMID:21615908
- Firre: (TS22, RNA in situ) PMID:24463464
- Fitm1: (TS28, RT-PCR) PMID:11345588
- Fitm2 (fat storage-inducing transmembrane protein 2): (TS28, knock-in reporter) PMID:24194600
- Fkbp10: (TS28, northern) PMID:11071917
- Fkbp3: (TS22, RNA in situ) PMID:14681479; (TS28, northern) PMID:15908283
- Fkbp5: (TS28, RT-PCR)
- Fkbp6: (TS24, RT-PCR) PMID:26025256
- Fkbp8: (TS28, western) PMID:25077969
- Fkbp9: (TS28, northern) PMID:10524204
- Fkbpl: (TS28, RT-PCR) PMID:25767277
- Fktn: (TS28, northern) PMID:12408965
- Flcn: (TS28, RT-PCR) PMID:19850877
- Fli1: (TS23, RNA in situ) PMID:21267068; (TS22, RNA in situ) PMID:12466854; 1 more
- Flot1: (TS22, RNA in situ) PMID:14681479
- Flot2: (TS28, RT-PCR)
- Flrt1: (TS28, northern) PMID:16872596
- Flrt2: (TS28, northern) PMID:16872596
- Flrt3: (TS28, northern) PMID:16872596
- Flt1: (TS19, RT-PCR) PMID:9811459; (TS24, immunohistochemistry) PMID:41015105; 2 more
- Flt3: (TS22, RT-PCR) PMID:1648448; (TS22, northern) PMID:1648448; 4 more
- Flt3l: (TS22, RT-PCR) PMID:21664343; (TS24, northern) PMID:8145851; 4 more
- Flt4: (TS20, RNA in situ) PMID:7724599; (TS28, northern) PMID:9012504
- Flvcr1: (TS28, western) PMID:18258918; (TS28, RT-PCR) PMID:18258918; 1 more
- Fmn1: (TS28, northern) PMID:2392150; (TS28, RT-PCR) PMID:26272686
- Fmnl1: (TS28, RT-PCR) PMID:26272686
- Fmo2: (TS22, RNA in situ) PMID:14681479
- Fmr1: (TS28, northern) PMID:19362146; (TS28, RT-PCR) PMID:19362146
- Fn1: (TS20, western) PMID:12663486; (TS20, RNA in situ) PMID:12663486; 9 more
- Fn3krp: (TS23, RNA in situ) PMID:21267068
- Fndc3b: (TS28, knock-in reporter) PMID:24194600
- Fndc4: (TS28, northern) PMID:12384288
- Fndc5: (TS28, northern) PMID:12112469
- Fnta: (TS28, knock-in reporter) PMID:24194600; (TS28, RT-PCR)
- Fos: (TS22, RT-PCR) PMID:18617288; (TS26, RT-PCR) PMID:18617288; 2 more
- Fosb: (TS25, immunohistochemistry) PMID:8668344; (TS27, immunohistochemistry) PMID:8668344
- Fosl2: (TS28, RT-PCR) PMID:7700631
- Foxa1: (TS20, RNA in situ) PMID:8187630; (TS19, RNA in situ) PMID:8187630; 34 more
- Foxa2: (TS26, immunohistochemistry) PMID:15567715; (TS24, RNA in situ) PMID:8306889; 40 more
- Foxa3: (TS22, RT-PCR) PMID:11934848; (TS28, RNase protection) PMID:8034310; 13 more
- Foxc1: (TS26, northern) PMID:8798505; (TS27, northern) PMID:8798505; 1 more
- Foxd1: (TS28, RT-PCR) PMID:30158529; (TS21, RT-PCR) PMID:30158529; 4 more
- Foxd3 (forkhead box D3): (TS20, RNA in situ) PMID:41155247
- Foxf1: (TS28, RT-PCR) PMID:24939938; (TS28, RT-PCR) PMID:19020777; 3 more
- Foxj1: (TS28, RT-PCR) PMID:28666954; (TS28, RT-PCR) PMID:32376681; 2 more
- Foxj2: (TS28, northern) PMID:11025217
- Foxk1: (TS28, RT-PCR) PMID:9271401
- Foxm1 (forkhead box M1): (TS22, northern) PMID:9108152
- Foxn2: (TS23, RNA in situ) PMID:21267068
- Foxn3: (TS28, RT-PCR) PMID:20691664
- Foxo1: (TS23, RNA in situ) PMID:10880363; (TS26, knock-in reporter) PMID:21397048; 2 more
- Foxo3: (TS28, northern) PMID:10880363; (TS28, knock-in reporter) PMID:24194600; 4 more
- Foxo4: (TS28, northern) PMID:10880363
- Foxp1: (TS28, northern) PMID:11358962; (TS28, knock-in reporter) PMID:24194600; 1 more
- Foxp2: (TS28, northern) PMID:11358962
- Foxp4: (TS28, northern) PMID:12818433; (TS28, northern) PMID:14516685
- Foxr1: (TS25, RT-PCR) PMID:34723967
- Foxs1: (TS28, RNase protection) PMID:7689224; (TS24, RT-PCR) PMID:18288644
- Fpgs: (TS28, RT-PCR); (TS22, RNA in situ) PMID:14681479
- Fras1: (TS28, RT-PCR) PMID:17462874
- Frat1: (TS28, RT-PCR) PMID:11779183
- Frat2: (TS23, RNA in situ) PMID:21267068; (TS22, RNA in situ) PMID:14681479
- Frem1: (TS28, RT-PCR) PMID:17462874
- Frem2: (TS28, RT-PCR) PMID:17462874
- Frg1: (TS28, northern) PMID:9166581
- Frk: (TS28, RT-PCR)
- Frmd7: (TS27, western) PMID:19892780
- Frs2: (TS28, western) PMID:19187780; (TS28, RT-PCR) PMID:11335123; 1 more
- Frs3: (TS28, RT-PCR) PMID:11335123
- Frzb: (TS20, RT-PCR) PMID:19562671; (TS22, RT-PCR) PMID:19562671; 3 more
- Fscn1: (TS28, western) PMID:7738015; (TS28, northern) PMID:7738015; 1 more
- Fstl1: (TS28, RT-PCR) PMID:20861081
- Ftcd: (TS28, RT-PCR) PMID:12466854; (TS28, RT-PCR) PMID:17937387; 3 more
- Fth1: (TS28, knock-in reporter) PMID:24194600; (TS20, RT-PCR) PMID:20376577; 1 more
- Ftl1: (TS20, RT-PCR) PMID:20376577
- Fto: (TS28, RT-PCR) PMID:18256137; (TS28, RT-PCR) PMID:10501967; 1 more
- Ftsj3: (TS28, RT-PCR) PMID:8842733
- Fubp1: (TS24, western) PMID:9739993; (TS21, western) PMID:9739993
- Furin: (TS26, RNA in situ) PMID:18664504; (TS28, northern) PMID:9811571; 9 more
- Fus: (TS28, western) PMID:11422378
- Fxn: (TS17, RNA in situ) PMID:9241270; (TS22, RNA in situ) PMID:9241270; 1 more
- Fxr1: (TS28, RT-PCR) PMID:32328638; (TS28, RT-PCR) PMID:16000371; 3 more
- Fxyd1: (TS28, northern) PMID:11410367
- Fxyd2: (TS28, RT-PCR) PMID:11526196
- Fxyd5: (TS28, northern) PMID:9032278
- Fyn: (TS22, RNA in situ) PMID:14681479; (TS22, western) PMID:19776009; 1 more
- Fyttd1: (TS23, RNA in situ) PMID:21267068
- Fzd1: (TS27, RT-PCR) PMID:18800919; (TS27, RT-PCR) PMID:19562671; 11 more
- Fzd10: (TS22, RT-PCR) PMID:19562671; (TS28, RT-PCR); 7 more
- Fzd2: (TS23, RT-PCR) PMID:18800919; (TS27, RT-PCR) PMID:18800919; 13 more
- Fzd3: (TS24, RT-PCR) PMID:19562671; (TS22, RT-PCR) PMID:9160667; 9 more
- Fzd4: (TS22, RT-PCR) PMID:9160667; (TS22, RT-PCR) PMID:19562671; 12 more
- Fzd5: (TS28, RT-PCR) PMID:18800919; (TS28, RT-PCR) PMID:19562671; 10 more
- Fzd6: (TS23, RT-PCR) PMID:18800919; (TS22, RT-PCR) PMID:19562671; 9 more
- Fzd7: (TS26, RT-PCR) PMID:19562671; (TS20, RT-PCR) PMID:19562671; 9 more
- Fzd8: (TS28, knock-in reporter); (TS26, RT-PCR) PMID:19562671; 9 more
- Fzd9: (TS28, RT-PCR) PMID:19562671; (TS26, RT-PCR) PMID:19562671; 8 more
- Fzr1: (TS23, RNA in situ) PMID:21267068; (TS28, knock-in reporter) PMID:24194600
- G0s2: (TS24, RNA in situ) PMID:9853961
- G2e3: (TS28, RT-PCR) PMID:18511420
- G3bp1: (TS22, RNA in situ) PMID:14681479; (TS28, knock-in reporter) PMID:24194600
- G6pc1: (TS26, RT-PCR) PMID:19015022; (TS26, RT-PCR) PMID:17438133; 25 more
- G6pc3: (TS25, RT-PCR) PMID:27215380
- G6pdx: (TS28, RT-PCR) PMID:9169132; (TS25, RT-PCR) PMID:27215380
- Gaa: (TS28, RT-PCR) PMID:17937387; (TS28, RNA in situ) PMID:10233847; 1 more
- Gab1: (TS28, northern) PMID:8906793; (TS28, western) PMID:30154213
- Gabbr2: (TS26, RT-PCR) PMID:32886109
- Gabpa: (TS28, northern) PMID:15656975; (TS28, northern) PMID:1340465; 5 more
- Gabpb1: (TS28, northern) PMID:15656975; (TS28, RT-PCR) PMID:15656975
- Gabra3: (TS28, RT-PCR)
- Gabrb1: (TS22, RNA in situ) PMID:14681479; (TS22, RNA in situ) PMID:17953485
- Gabrb2: (TS22, RNA in situ) PMID:14681479; (TS22, RNA in situ) PMID:17953485
- Gabrd: (TS23, RNA in situ) PMID:21267068
- Gabrp: (TS28, RT-PCR)
- Gabrq (gamma-aminobutyric acid type A receptor subunit theta): (TS28, RT-PCR)
- Gad1: (TS28, RT-PCR) PMID:25322942; (TS28, RT-PCR)
- Gad2: (TS20, RNA in situ) PMID:10931484
- Gadd45a: (TS23, RNA in situ) PMID:21267068
- Gadd45g: (TS22, RNA in situ) PMID:14681479
- Gak: (TS24, RNA in situ) PMID:15226823
- Gal: (TS28, RT-PCR); (TS28, knock-in reporter) PMID:24194600
- Galk1: (TS23, RNA in situ) PMID:10915771; (TS26, RT-PCR) PMID:18478268; 5 more
- Galm (galactose mutarotase): (TS25, RT-PCR) PMID:27215380; (TS22, RNA in situ) PMID:14681479
- Galnt1: (TS23, RNA in situ) PMID:21267068; (TS22, RNA in situ) PMID:11278534; 1 more
- Galnt10: (TS22, RNA in situ) PMID:11278534
- Galnt12: (TS26, RT-PCR) PMID:32886109
- Galnt13: (TS27, RT-PCR) PMID:27629416
- Galnt17: (TS22, RNA in situ) PMID:14681479
